Organism: Homo sapiens
Source: Harmonizome dataset COSMIC Cell Line Gene CNV Profiles
Set type: cell line
Association: gene-cell line associations by copy number variation of gene across cell lines
Measurement: copy number variation by microarray

Low copy number (4):
- PART1 (prostate androgen-regulated transcript 1)
- DEPDC1B (DEP domain containing 1B)
- PDE4D (phosphodiesterase 4D)
- FFAR3 (free fatty acid receptor 3)

Gene set: STS-0421
cell line derived from -666 (Catalogue of Somatic Mutations In Cancer)
